negative regulation of viral genome replication (GO:0045071)
Homo sapiens, miEAA, GO Annotations mature

microRNAs (1):
- hsa-miR-141-3p
